# type 1 diabetes mellitus

Organism: Homo sapiens
Source: Harmonizome dataset DISEASES Text-mining Gene-Disease Association Evidence Scores
Set type: disease
Association: gene-disease associations from automated text-mining of biomedical literature
Measurement: association by text-mining

A diabetes mellitus that results from the body's failure to produce insulin and has_material_basis_in autoimmune destruction of insulin-producing beta cells of the pancreas. (Human Disease Ontology, DOID_9744)

Genes (258):
INS, GAD2, HLA-DQA1, HLA-DQB1, GCG, ALB, HLA-DRB1, HBA1, HBA2, HLA-DQB3, HLA-DQA2, GAD1, PTPRN, LAD1, HLA-C, IGF1, PTPN3, CD4, IL1B, IGFBP1, ICA1, ACE, SUMO4, HLA-A, CTLA4,
PPY, SST, CD79A, HLA-B, PTPN12, PTPRD, APOB, IGFBP3, IAPP, MICA, TPO, HLA-DRB4, TNF, PTPN11, AKR1B1, INSR, C4A, HLA-DPB1, INSM2, GCK, HLA-DRB5, TG, HSPD1, LPA, HLA-E,
VDR, LEP, SLC2A2, BGLAP, WDR11, WFS1, AIRE, GHR, ICAM1, REN, ALLC, LTA, PTPN22, CFB, APOA1, HNF1A, DNAH8, GHRH, SLC29A3, SOD2, PAX4, VWF, NUDT10, SOX13, NPPA,
APOA2, PRSS16, NIT1, IL2, IGFBP2, CSN1S1, IL2RA, TGFB1, POMC, HLA-DMA, TRH, CD80, TAP2, IFNA1, NUDT3, B2M, IL10, FOXP3, SLC5A8, AMBP, CRP, TRAC, IL4, TNFRSF21, GPX5,
SLC30A10, GPX1, GPX4, AGT, ZDHHC23, GIMAP5, CAT, NEUROD1, SELL, ATAD1, LPL, MYDGF, CETP, CYP21A2, PTH, VCAM1, ALPG, ALPP, ALPL, MCF2L2, CSN2, HK1, MADCAM1, CD5, FURIN,
IL6, G6PC2, PTPRN2, CSH1, OR6F1, GHRL, CPE, IGF2, GLS2, MUL1, BPIFB2, PRDX4, CSH2, THBD, DYNLT1, IFIH1, KLRB1, PALS2, MPP1, MPHOSPH6, CBLIF, STYX, PRF1, DDC, SHPK,
ATP5PB, GGCT, NELFCD, IARS1, MPP7, PPBP, BBX, TNFSF14, APOO, CD40, COG2, NLRP14, SLC30A8, FASLG, AOC2, APOC3, PTPN2, CXCL10, IL1A, SPTAN1, PDCD1, SEL1L, ITGA4, SHBG, SLC22A2,
IGLV5-52, ADAD1, CAPSL, UFL1, RPS15, SELE, OR13J1, CD40LG, ISL1, SDC2, CCL2, SELP, IL18, TADA1, APOE, TF, PSMC2, PLGLB1, SERPINC1, CASP3, FBXL7, PDX1, SCO1, HMX1, F7,
GNRH1, PRL, GPR83, CP, DLL1, PER2, HADH, GLO1, SLC2A1, IL1RN, CITED4, FRMPD1, PLG, THY1, TUBB4B, FN1, PTPRC, GH1, ART3, CABIN1, MGAM, CD3D, DPT, AFP, UBE2D4,
GANC, PGM1, CD86, TNFRSF11B, NOS3, LEPR, GAST, SCN2A, SP7, CBR1, ATP5PD, DMXL2, NFKBIA, SOST, GIP, TCHH, TLR4, PON1, PLAT, HP, HLA-DOB, ITGAM, HPR, AGTR1, HSPA4,
ZNF410, TTC3, EDN1, CYP27B1, ADRB2, DLX3, RETN, PER1
